# ADNP (activity dependent neuroprotector homeobox)

Organism: Homo sapiens
Source: ChEA3 tissue library, innate immunity
Content: genes co-expressed with the factor in samples of this tissue

Co-expressed genes (300):
CSNK2A1, NSD2, HNRNPU, SMARCC1, CKAP5, STAU2, PABPC1, SET, GLRB, FBXW8, TPR, SMC3, NUCKS1, HMGB1, PCBP2, SUPT16H, HNRNPR, RHPN2, RPRD1A, WASF1, PPM1E, HNRNPA1, MATR3, SSRP1, XPOT,
HNRNPD, CBX5, NF1, IPO9, LUC7L2, ELOVL6, ADGRA3, HLTF, RPL7L1, HDAC2, AKAP9, NONO, TOP2B, HNRNPA2B1, ODF2, UNC119B, ATRNL1, SACS, PUM2, ACACA, SHISA7, KDM3B, GTF2I, DENR, DAAM1,
UBFD1, PFKM, PPP2R5E, ILDR2, CLASP1, PRICKLE1, CNOT6, MBTD1, PTPN11, YLPM1, EIF4B, TARDBP, SUDS3, SERBP1, PKP4, RAD21, NKAIN2, TMEM231, FBXO45, SDK2, RAPGEF5, STMN1, TNPO2, TOMM20, GSE1,
CBX3, NPEPPS, GPSM2, ARHGAP19, SRSF1, TP53BP1, RAB40B, USP13, ANP32E, IPO5, KLHL4, SMC1A, CSPP1, DENND5B, CIT, COPG2, DYNC2H1, TMTC4, PREPL, CEP97, AFF3, PNN, RFC1, SETD2, EPHB4,
ZNF664, AKAP11, NSD3, TSLIG3B, PM20D2, CENPV, ZNF292, ATRX, KCTD3, CASC3, PHF6, PRRC2B, POGZ, ARHGAP35, BMPR1A, CDK2AP1, ELAPOR2, CANX, PCMTD2, AP2B1, ADAM22, PRKCI, NAP1L1, ZMYM4, PDS5B,
SETD5, SKA2, YWHAZ, SOCS7, ZNHIT6, TRMT11, DROSHA, SEC63, TNRC6A, ZKSCAN1, KIAA1143, PHF14, ANP32A, SLC25A23, KDM3A, TRIM37, ZNF532, EHBP1, HNRNPH1, ANO4, SMARCC2, KCNQ3, KMT2A, SNRNP200, SMC2,
AC011043.1, HNRNPDL, TNRC6C, UBE3A, ZMYM2, SEPTIN2, MSI2, G3BP2, CHD4, C9orf40, PARD3, NUAK1, ZNF74, HP1BP3, TCF12, PARP1, SIN3A, SOX12, CCP110, PIP4K2B, MSL1, TOPBP1, SMARCA4, TNKS, HACE1,
KAT6B, HECTD4, PRPF38A, GNAS, NUDT3, DPF3, PTCH1, OGA, ZNF770, KLHL23, HAUS6, FOXP2, ZNF827, PSIP1, RSF1, UPF2, DHX40, XPO1, DZIP3, BOD1L1, DRP2, ILF3, ALKBH8, LSM11, LANCL1,
FUBP1, KLHL13, FBXO21, ZDBF2, RSBN1, FHL1, CHD7, LSM14A, TCF3, CBX1, KDM1A, BCL9, HACD3, ZMYND11, CLSTN1, TAF1, CHML, YWHAE, SPTBN1, DDHD2, MYO6, UBE2O, PPIG, CAPRIN1, OXCT1,
BICD1, KIAA1958, GPHN, SEPTIN7, PTK2, ATP2B4, LIX1L, CMTM4, RBMX, USP22, SGCE, PCNX4, LRP8, PIK3R3, STK39, SNAPC3, ZFYVE9, SLC25A4, CELSR3, SLC12A2, TENM4, ATCAY, ERC2, PPFIA3, PANK1,
MTCL1, CHAMP1, NASP, THNSL1, ZNF608, CACNB1, TSPAN6, UBXN7, SHC3, GCSH, PRKDC, IFT81, NUCLEOLIN, DYNC1LI2, KLF12, ZC3H13, INSM1, HMGN1, FAM168B, ATP1A3, TTC3, GOLGA2P7, DTNA, CUL4B, ANKRD26,
RBFOX2, KLHL42, GPRASP2, PTBP2, GPAM, ZMYM3, AARS1, NKAPD1, USP47, ARHGEF9, MARCHF6, TTBK2, UBN2, CLASP2, GNAZ, SEPTIN11, TIAL1, FAN1, MEX3A, ATAD1, PTPRG, RABGAP1, NFATC4, CDK5R1, FER
